adult cardial cell
Drosophila melanogaster, Alliance of Genome Resources curated wild-type expression

Cell that forms the wall of the adult dorsal vessel. There are 84 of these cells per dorsal vessel (Lehmacher et al., 2012).

Identifier: FBbt:00058240
Synonyms: adult cardiomyocyte
Parent terms: is a cardial cell; part of adult dorsal vessel
Child terms with annotated genes: adult ostial cell (1); adult intracardial valve cell (1)

Genes expressed here (1):
- tup (tailup): (adult stage, in situ reporter) PMID:36546531; (adult stage, immunohistochemistry) PMID:36546531
